Set: Pulmonary artery familial dilatation
Species: Homo sapiens
Database: Enrichr library Rare Diseases AutoRIF ARCHS4 Predictions
Set type: genes associated with a disease
Resource: https://amp.pharm.mssm.edu/geneshot/

Genes (200):
GNS, NUCB1, TMEM259, SLC38A10, MAP3K3, NADK, ADD1, VASP, MAP3K11, PNPLA2, TFE3, ACSS2, BCL3, RAB11FIP5, ARAP1, ECE1, ANXA6, WDTC1, TNFRSF1A, KHNYN, RARA, PPP1R18, PARVA, PACS1, PDGFRB,
CAVIN1, VASN, C1R, TMBIM1, SBNO2, FOSL2, ZC3H7B, NIBAN2, RCN3, TIMP2, NBL1, NDST1, ARHGEF2, ZYX, TMEM214, RETSAT, TRAM2, TMEM127, HDAC7, PIEZO1, CDC42BPB, SECTM1, GAK, MXRA8, TBC1D2B,
TCIRG1, NBEAL2, STAT6, CNOT12, SORBS3, ADGRA2, LRP10, UPF1, EFEMP2, TBC1D9B, TEP1, PXDC1, CD248, ACTN1, CIC, P4HB, TRIM8, LENG8, PRKACA, ENG, SUN2, ARHGEF11, GRINA, LAMP1, LAMA4,
PPP1R9B, RRBP1, PGAP6, MRC2, RAB5B, ATXN7L3, PLXND1, SDF4, SURF4, LAMC1, C1RL, PARP10, ERGIC1, SUPT6H, MICAL2, RXRA, CRIM1, CTDSP2, MGAT4B, RAB5C, AKT1, ISY1-RAB43, PXN, MYH9, LRP1,
TYK2, AGPAT3, ANXA11, NID1, TAOK2, ANPEP, ZSWIM8, FURIN, MOGS, CTDSP1, MAN2B2, MAPKAPK2, TPCN1, C1S, HDLBP, WDR81, FSTL1, PLCB3, ELF4, TLN1, DDR2, ACTN4, RRAS, ESYT2, NFE2L1,
CHMP4B, IL13RA1, IL6ST, NEK7, ITGB1, FBRS, TGFB1, SEC61A1, PBX2, FLNA, CAMTA2, SNX33, ANAPC2, SKI, EML3, TGFBR2, KLF13, TNFRSF14, GNB2, SH3PXD2A, EPAS1, GNA11, MYO1C, TNS2, SEPTIN9,
PLEKHM2, H6PD, HEG1, INF2, ZDHHC5, COL6A1, GAS6, CAPNS1, EHBP1L1, STAT3, LTBP2, CD151, TGOLN2, C6orf89, MXD4, PPP1R12C, SLC12A4, OGFR, TRAPPC10, WDR1, AHNAK, PICALM, SH3BP5L, MYO9B, IGF2R,
CYBRD1, GNAI2, SLC39A7, BCL9L, RUSF1, EHD2, LASP1, EMILIN1, EFHD2, LAMB2, MSN, ATRN, ATP2B4, NAGLU, MGAT1, CHPF2, FAM120A, PNPLA6, DNM2, MINK1, TRIM25, SELENOP, TMEM63B, INPPL1, PLXNB2
